# NONMMUG017978

Organism: Mus musculus
Source: miEAA, NPInter mature

microRNAs (39):
mmu-miR-103-3p mmu-miR-107-3p mmu-miR-135a-5p mmu-miR-135b-5p mmu-miR-136-5p mmu-miR-142a-3p mmu-miR-144-3p mmu-miR-153-3p mmu-miR-15a-5p mmu-miR-15b-5p mmu-miR-16-5p mmu-miR-181a-5p mmu-miR-181b-5p mmu-miR-181c-5p mmu-miR-181d-5p mmu-miR-1907 mmu-miR-195a-5p mmu-miR-1a-3p mmu-miR-206-3p mmu-miR-208a-3p mmu-miR-22-3p mmu-miR-322-5p mmu-miR-338-3p mmu-miR-409-3p mmu-miR-423-3p
mmu-miR-425-5p mmu-miR-448-3p mmu-miR-489-3p mmu-miR-497a-5p mmu-miR-499-5p mmu-miR-503-5p mmu-miR-6342 mmu-miR-6349 mmu-miR-6353 mmu-miR-6382 mmu-miR-6419 mmu-miR-6921-5p mmu-miR-7239-3p mmu-miR-760-3p
